Relations of Homo sapiens SLC39A3 in curated interaction databases, through Pathway Commons

SLC39A3 interacts with ACTA1 (BioGRID) [PMID 33961781]; AIFM1 (BioGRID) [PMID 33961781]; AMY1A (BioGRID) [PMID 33961781]; AMY1B (BioGRID) [PMID 33961781]; AMY1C (BioGRID) [PMID 33961781]; BSCL2 (IntAct/BioGRID) [PMID 26186194, 28514442, 33961781]; C19orf38 (BioGRID) [PMID 33961781]; CA14 (BioGRID) [PMID 33961781]; CCNF (BioGRID) [PMID 36114006]; CGN (BioGRID) [PMID 33961781]; CLEC2D (BioGRID) [PMID 33961781]; CLEC4A (BioGRID) [PMID 33961781]; EVA1C (IntAct/BioGRID) [PMID 26186194, 28514442]; GPR45 (BioGRID) [PMID 33961781]; H1-1 (BioGRID) [PMID 33961781]; HAL (BioGRID) [PMID 33961781]; HLA-B (BioGRID) [PMID 26186194, 33961781]; HLA-C (BioGRID) [PMID 33961781]; KLRD1 (BioGRID) [PMID 33961781]; LRRC25 (BioGRID) [PMID 33961781]; MANSC1 (IntAct/BioGRID) [PMID 28514442]; MYH1 (BioGRID) [PMID 33961781]; MYH2 (BioGRID) [PMID 33961781]; MYH4 (BioGRID) [PMID 33961781]; MYH7 (BioGRID) [PMID 33961781].
SLC39A3 interacts with MYH8 (BioGRID) [PMID 33961781]; MYL1 (BioGRID) [PMID 33961781]; NEXN (BioGRID) [PMID 33961781]; OPALIN (BioGRID) [PMID 33961781]; P2RY8 (BioGRID) [PMID 33961781]; PCBP3 (BioGRID) [PMID 33961781]; PCDHB3 (BioGRID) [PMID 33961781]; PLEKHG3 (BioGRID) [PMID 33961781]; PMEL (IntAct/BioGRID) [PMID 28514442]; PPP1R9A (BioGRID) [PMID 33961781]; RAMP3 (BioGRID) [PMID 33961781]; SEC22B (IntAct/BioGRID) [PMID 28514442]; SPINT2 (BioGRID) [PMID 33961781]; TMEM25 (BioGRID) [PMID 33961781]; TMPRSS11B (IntAct/BioGRID) [PMID 28514442, 33961781]; TNFSF8 (IntAct/BioGRID) [PMID 28514442, 33961781]; TRIM25 (BioGRID) [PMID 29117863]; YIPF2 (IntAct/BioGRID) [PMID 32296183]; ZMPSTE24 (BioGRID) [PMID 33961781].